Gene set: IFNAR1
Species: Homo sapiens
Database: Harmonizome dataset Pathway Commons Protein-Protein Interactions
Description: interferon (alpha, beta and omega) receptor 1. The protein encoded by this gene is a type I membrane protein that forms one of the two chains of a receptor for interferons alpha and beta. Binding and activation of the receptor stimulates Janus protein kinases, which in turn phosphorylate several proteins, including STAT1 and STAT2. The encoded protein also functions as an antiviral factor. [provided by RefSeq, Jul 2008] (NCBI Entrez Gene Database, 3454)
Link: http://www.ncbi.nlm.nih.gov/gene/3454
Set type: interacting protein
Association: protein-protein associations from low-throughput or high-throughput protein-protein interaction data
Measurement: association by data aggregation

Genes (51):
HNF4A, NRF1, STAT6, PTPN1, ZAP70, BTRC, CSNK1A1, PTPRC, MAPK1, PRMT1, IFNA4, IFNA7, FBXW11, SHC1, SOS1, PRKACA, IFNA2, GRAP, IFNAR2, PRKD2, IFNA16, STAT2, IFNA21, STAT3, EP300,
TYK2, IFNA1, IFNW1, AP2M1, IFNA6, RACK1, IFNA10, IFNA14, UBC, IFNA17, MYC, JAK1, IFNB1, LCK, TAF1, IFNA5, PIK3R1, MAX, PTPN11, PTPN6, SOCS3, CRKL, HNF1A, STAT1, SOCS1,
IFNA8
